Relations of Homo sapiens BCAP31 in curated interaction databases, through Pathway Commons

BCAP31 interacts with AAAS (BioGRID) [PMID 34079125]; AASS (BioGRID) [PMID 31536960]; ACBD3 (BioGRID) [PMID 34079125]; ACIN1 (BioGRID) [PMID 35831314]; ACSL3 (BioGRID) [PMID 34079125]; ACTB (BioGRID) [PMID 31536960]; ACTG1 (BioGRID/HPRD) [PMID 10958671, 12605685]; ADAM17 (BioGRID) [PMID 34079125]; ADCK2 (IntAct/BioGRID) [PMID 32707033]; ADCY9 (BioGRID) [PMID 34079125]; ADIPOR2 (BioGRID) [PMID 35993436]; AGPAT1 (BioGRID) [PMID 34079125]; AGR2 (BioGRID) [PMID 30575818, 31436131]; AKAP1 (BioGRID) [PMID 34079125]; AKAP8L (BioGRID) [PMID 35831314]; ALDH3A2 (BioGRID) [PMID 34079125]; ANKLE2 (BioGRID) [PMID 34079125]; ANO10 (BioGRID) [PMID 34079125]; ANO6 (BioGRID) [PMID 34079125]; APOL2 (BioGRID) [PMID 34079125]; APP (IntAct/BioGRID/HPRD) [PMID 12529377, 32814053]; AQP2 (BioGRID) [PMID 28931009]; ARF4 (BioGRID) [PMID 35271311]; ARHGAP1 (BioGRID) [PMID 34079125]; ARHGAP15 (BioGRID) [PMID 35271311].
BCAP31 interacts with ARL4C (BioGRID) [PMID 35844135]; ARL6IP1 (BioGRID) [PMID 35271311]; ARL6IP5 (BioGRID) [PMID 34079125]; ARMC8 (BioGRID) [PMID 29911972]; ATF2 (IntAct/BioGRID) [PMID 22304920]; ATL1 (BioGRID) [PMID 34079125]; ATL2 (BioGRID) [PMID 34079125]; ATL3 (BioGRID) [PMID 35271311]; ATP13A1 (BioGRID) [PMID 34079125]; ATP2A1 (BioGRID) [PMID 34079125]; ATP2A2 (BioGRID) [PMID 34079125]; ATP2B1 (BioGRID) [PMID 34079125]; ATP2B2 (IntAct/BioGRID) [PMID 28514442, 33961781]; ATP4A (BioGRID) [PMID 17255364]; ATP5F1A (BioGRID) [PMID 31536960]; ATP5F1C (BioGRID) [PMID 31536960]; ATP5PD (BioGRID) [PMID 31536960]; ATP5PO (BioGRID) [PMID 31536960]; ATP6AP2 (BioGRID) [PMID 34079125]; ATXN3 (BioGRID) [PMID 30455355]; AUP1 (BioGRID) [PMID 34079125]; AURKA (BioGRID) [PMID 32989298]; B3GAT1 (BioGRID) [PMID 34079125]; BAZ2B (IntAct/BioGRID) [PMID 30021884]; BCAP29 (IntAct/BioGRID/HPRD) [PMID 12886015, 19342655, 30021884, 33961781, 35271311].
BCAP31 interacts with BCL2 (IntAct/BioGRID/HPRD) [PMID 9334338, 31206022]; BCL2L1 (IntAct/BioGRID/HPRD) [PMID 9334338, 12594175]; BFAR (BioGRID) [PMID 14502241]; BIRC3 (BioGRID) [PMID 30948266]; BRD2 (BioGRID) [PMID 35831314]; BRI3BP (BioGRID) [PMID 34079125]; BSG (BioGRID) [PMID 34709727]; C1orf210 (BioGRID) [PMID 33961781]; C2CD2L (BioGRID) [PMID 34079125]; C9orf78 (BioGRID) [PMID 35241646]; CALCOCO2 (BioGRID) [PMID 33961781]; CALR (BioGRID) [PMID 34079125]; CALR3 (BioGRID) [PMID 31056421, 34079125]; CALU (BioGRID) [PMID 34079125]; CAMLG (BioGRID) [PMID 34079125]; CANX (IntAct/BioGRID/HPRD) [PMID 11851433, 11917123, 29568061, 34079125]; CASP1 (BioGRID/HPRD) [PMID 9334338]; CASP3 (BIND/HPRD) [PMID 9334338, 16179924]; CASP7 (BIND) [PMID 16179924]; CASP8 (IntAct/BioGRID/HPRD) [PMID 9334338, 11917123, 15254227, 21183955]; CAV1 (BioGRID) [PMID 31588230]; CAVIN1 (BioGRID) [PMID 35831314]; CAVIN2 (BioGRID) [PMID 35831314]; CCDC47 (BioGRID) [PMID 34079125]; CCNF (BioGRID) [PMID 36114006].
BCAP31 interacts with CD99 (BioGRID) [PMID 34079125]; CDC42 (BioGRID) [PMID 31478661, 31871319]; CDH2 (BioGRID) [PMID 31588230]; CDK5RAP3 (BioGRID) [PMID 34079125]; CDKAL1 (BioGRID) [PMID 34079125]; CDKN1B (BioGRID) [PMID 30338855]; CEP290 (IntAct/BioGRID) [PMID 26638075]; CERS2 (BioGRID) [PMID 34079125]; CFTR (IntAct/BioGRID) [PMID 18555783, 36012204]; CHMP7 (BioGRID) [PMID 34079125]; CIAO1 (BioGRID) [PMID 37689310]; CISD1 (BioGRID) [PMID 26344197]; CISD2 (BioGRID) [PMID 34079125]; CKAP4 (BioGRID) [PMID 34079125]; CLCC1 (BioGRID) [PMID 34079125]; CLCN7 (BioGRID) [PMID 34079125]; CLEC4E (BioGRID) [PMID 34709727]; CLGN (BioGRID) [PMID 34079125]; CLIP2 (IntAct/BioGRID) [PMID 30021884]; CLPTM1L (BioGRID) [PMID 34079125]; COPA (BioGRID) [PMID 35271311]; COPB2 (BioGRID) [PMID 35271311]; COPE (BioGRID) [PMID 35271311]; COPG1 (BioGRID) [PMID 35271311]; COPG2 (BioGRID) [PMID 35271311].
BCAP31 interacts with COPZ1 (BioGRID) [PMID 35271311]; COQ8A (IntAct/BioGRID) [PMID 32707033]; COX4I1 (BioGRID) [PMID 26344197, 31536960]; COX5A (BioGRID) [PMID 31536960]; COX6A1 (BioGRID) [PMID 31536960]; COX6C (BioGRID) [PMID 31536960]; COX7B (BioGRID) [PMID 31536960]; COX7C (BioGRID) [PMID 31536960]; CSK (IntAct/BioGRID) [PMID 31980649]; CTSB (BIND) [PMID 16179924]; CTSL (BioGRID) [PMID 34709727]; CYB5A (IntAct/BioGRID) [PMID 28514442, 31536960, 34079125, 35271311]; CYB5B (BioGRID) [PMID 34079125]; CYBA (BioGRID) [PMID 31536960]; DDOST (BioGRID) [PMID 35271311]; DDRGK1 (BioGRID) [PMID 34079125]; DDX24 (BioGRID) [PMID 35864588]; DERL1 (IntAct/BioGRID) [PMID 18555783, 34079125]; DHCR7 (BioGRID) [PMID 34079125]; DHFR2 (BioGRID) [PMID 34079125]; DHRS7 (BioGRID) [PMID 34079125]; DNAJB11 (BioGRID) [PMID 33957083]; DNAJB12 (BioGRID) [PMID 33957083]; DNAJB14 (BioGRID) [PMID 33957083]; DNAJB9 (BioGRID) [PMID 33957083].
BCAP31 interacts with DNAJC1 (BioGRID) [PMID 33957083, 34079125]; DNAJC10 (BioGRID) [PMID 33957083]; DNAJC16 (BioGRID) [PMID 33957083, 34079125]; DNAJC25 (BioGRID) [PMID 33957083]; DNAJC3 (BioGRID) [PMID 33957083]; DNAJC30 (BioGRID) [PMID 33957083]; DNAJC9 (BioGRID) [PMID 35831314]; DRD2 (IntAct/BioGRID) [PMID 28298427]; DYRK1A (BioGRID) [PMID 31024071]; EGFR (BioGRID) [PMID 31588230]; EI24 (BioGRID) [PMID 34079125]; EIF2AK3 (BioGRID) [PMID 34079125]; ELOVL2 (BioGRID) [PMID 34079125]; ELOVL5 (BioGRID) [PMID 34079125]; EMC1 (BioGRID) [PMID 27342126, 34079125]; EMC7 (BioGRID) [PMID 34079125]; EMC8 (BioGRID) [PMID 34079125]; EMD (BioGRID) [PMID 34079125]; ENO1 (BioGRID) [PMID 22658674]; EPCAM (BioGRID) [PMID 24898727]; ERG28 (BioGRID) [PMID 35271311]; ERGIC1 (BioGRID) [PMID 34079125]; ERGIC2 (BioGRID) [PMID 34079125]; ESYT1 (BioGRID) [PMID 34079125, 35271311]; ESYT2 (BioGRID) [PMID 34079125].
BCAP31 interacts with EVC2 (IntAct/BioGRID) [PMID 26638075]; FAF2 (BioGRID) [PMID 34079125]; FDFT1 (BioGRID) [PMID 34079125]; FDPS (IntAct/BioGRID) [PMID 30021884]; FIS1 (IntAct/BioGRID) [PMID 21183955]; FKBP8 (BioGRID) [PMID 32877691, 34079125]; FKBP9 (BioGRID) [PMID 31536960]; FNDC3A (BioGRID) [PMID 34079125]; FRAS1 (BioGRID) [PMID 34079125]; FTSJ3 (IntAct/BioGRID) [PMID 30021884]; GDI2 (BioGRID) [PMID 31588230]; GGT7 (BioGRID) [PMID 34079125]; GJA1 (BioGRID) [PMID 34079125]; GJD3 (BioGRID) [PMID 34079125]; GNG4 (IntAct/BioGRID) [PMID 30021884]; GOLIM4 (BioGRID) [PMID 33961781]; GOLT1B (IntAct/BioGRID) [PMID 26496610, 35271311]; GORASP2 (BioGRID) [PMID 34079125]; GPAT3 (BioGRID) [PMID 34079125]; GPAT4 (BioGRID) [PMID 34079125]; GPRIN2 (BioGRID) [PMID 25416956]; GRAMD1A (BioGRID) [PMID 34079125]; H2BC5 (BioGRID) [PMID 34079125]; H3C1 (BioGRID) [PMID 34079125]; H3C10 (BioGRID) [PMID 34079125].
BCAP31 interacts with H3C11 (BioGRID) [PMID 34079125]; H3C12 (BioGRID) [PMID 34079125]; H3C2 (BioGRID) [PMID 34079125]; H3C3 (BioGRID) [PMID 34079125]; H3C4 (BioGRID) [PMID 34079125]; H3C6 (BioGRID) [PMID 34079125]; H3C7 (BioGRID) [PMID 34079125]; H3C8 (BioGRID) [PMID 34079125]; HACD2 (BIND/IntAct/BioGRID/HPRD) [PMID 15024066]; HACD3 (BioGRID) [PMID 35271311]; HDAC4 (BioGRID) [PMID 27684187]; HLA-A (BioGRID/HPRD) [PMID 11163199, 17056546, 19342655, 34079125]; HLA-B (IntAct) [PMID 17353931]; HLA-C (BioGRID) [PMID 34079125]; HM13 (BioGRID) [PMID 34079125]; HMOX2 (BioGRID) [PMID 34079125]; HNRNPH1 (BioGRID) [PMID 26760575]; HRAS (IntAct) [PMID 30194290]; HSD17B11 (BioGRID) [PMID 34079125]; HSD3B7 (BioGRID) [PMID 34079125]; HSP90AA1 (BioGRID) [PMID 31536960]; HSP90AB1 (BioGRID) [PMID 31536960]; HSP90B1 (BioGRID) [PMID 34079125]; HSPA13 (BioGRID) [PMID 33957083]; HSPA1A (BioGRID) [PMID 34079125].
BCAP31 interacts with HSPA1B (BioGRID) [PMID 34079125]; HSPA5 (BioGRID) [PMID 31536960, 33957083, 34079125]; HSPA7 (BioGRID) [PMID 34079125]; HSPA8 (BioGRID) [PMID 32687490]; HSPA9 (BioGRID) [PMID 31536960]; HTT (IntAct) [PMID 17500595, 32814053]; HYOU1 (BioGRID) [PMID 34079125]; IGF2R (BioGRID) [PMID 34079125]; IKBKE (IntAct) [PMID 17353931]; INF2 (BioGRID) [PMID 34079125]; ISG15 (IntAct/BioGRID) [PMID 26259872, 33024031]; ITFG1 (BioGRID) [PMID 25437307]; ITGA5 (BioGRID) [PMID 33961781]; ITGAM (BioGRID) [PMID 15294914]; ITGB1 (BioGRID) [PMID 34079125]; ITPR1 (BioGRID) [PMID 34079125]; ITPR2 (BioGRID) [PMID 34079125]; ITPR3 (BioGRID) [PMID 34079125]; JPH1 (BioGRID) [PMID 34079125]; KCNB2 (BioGRID) [PMID 34079125]; KLF16 (IntAct/BioGRID) [PMID 35140242]; KLF3 (IntAct/BioGRID) [PMID 35140242]; KLK10 (IntAct/BioGRID) [PMID 21988832]; KLK6 (IntAct) [PMID 32814053]; KRAS (IntAct/BioGRID) [PMID 30194290, 30639242].
BCAP31 interacts with KTN1 (IntAct/BioGRID) [PMID 30021884, 34079125]; LAMP1 (BioGRID) [PMID 31588230]; LAMP2 (BioGRID) [PMID 31588230, 34079125]; LBR (BioGRID) [PMID 34079125]; LEMD3 (BioGRID) [PMID 34079125]; LGALS9 (BioGRID) [PMID 31995728]; LIPA (BioGRID) [PMID 33961781]; LMAN1 (BioGRID) [PMID 19342655, 34079125]; LMBR1L (BioGRID) [PMID 31073040]; LMNB1 (BioGRID) [PMID 34079125]; LNPK (BioGRID) [PMID 34079125]; LPCAT1 (BioGRID) [PMID 34079125]; LPCAT2 (BioGRID) [PMID 34079125]; LPGAT1 (BioGRID) [PMID 34079125]; LRPAP1 (BioGRID) [PMID 34079125]; LRPPRC (BioGRID) [PMID 31536960]; LRRC59 (BioGRID) [PMID 34079125]; LSG1 (BioGRID) [PMID 34079125]; MACO1 (BioGRID) [PMID 34079125]; MAP2K3 (IntAct/BioGRID) [PMID 31980649]; MAPK14 (BioGRID) [PMID 36736316]; MAPK6 (IntAct/BioGRID) [PMID 26972000]; MAPT (IntAct) [PMID 35063084]; MARCKS (BioGRID) [PMID 34079125]; MBOAT2 (BioGRID) [PMID 34079125].
BCAP31 interacts with MBOAT7 (BioGRID) [PMID 34079125]; METTL14 (IntAct/BioGRID) [PMID 29507755]; MGAT2 (BioGRID) [PMID 33961781]; MIA3 (BioGRID) [PMID 34079125]; MICAL2 (BioGRID) [PMID 35271311]; MLLT1 (BioGRID) [PMID 35831314]; MMGT1 (BioGRID) [PMID 27342126, 34079125]; MOSPD2 (BioGRID) [PMID 34079125]; MOV10 (BioGRID) [PMID 22658674]; MSN (HPRD) [PMID 12594175]; MT-CO2 (BioGRID) [PMID 15254227]; MTCH2 (BioGRID) [PMID 31536960]; MTDH (BioGRID) [PMID 34079125]; MXRA7 (BioGRID) [PMID 34079125]; MYH10 (BioGRID/HPRD) [PMID 10958671, 12605685]; MYH9 (IntAct/BioGRID) [PMID 26496610]; MYO10 (BioGRID) [PMID 36861887]; NBAS (BioGRID) [PMID 34079125]; NDC1 (BioGRID) [PMID 34079125]; NDUFA7 (BioGRID) [PMID 31536960]; NDUFB1 (BioGRID) [PMID 31536960]; NDUFB10 (BioGRID) [PMID 26344197]; NDUFB11 (BioGRID) [PMID 31206022]; NDUFB3 (BioGRID) [PMID 31536960]; NDUFB5 (BioGRID) [PMID 31536960].
BCAP31 interacts with NDUFB9 (BioGRID) [PMID 31536960]; NDUFS4 (BioGRID) [PMID 31206022]; NOLC1 (BioGRID) [PMID 35831314]; NOP56 (BioGRID) [PMID 34079125]; NPLOC4 (BioGRID) [PMID 34079125]; NRAS (IntAct/BioGRID) [PMID 30194290]; NSDHL (BioGRID) [PMID 34079125, 35271311]; NSFL1C (BioGRID) [PMID 34079125]; NTNG1 (BioGRID) [PMID 33961781]; NTRK1 (BioGRID) [PMID 25921289]; NUP155 (BioGRID) [PMID 34079125]; NUS1 (BioGRID) [PMID 34079125]; NXF1 (BioGRID) [PMID 22658674]; OCIAD1 (BioGRID) [PMID 34079125]; OLA1 (BioGRID) [PMID 26344197]; OSBP (BioGRID) [PMID 35271311]; OSBPL8 (BioGRID) [PMID 34079125]; OTUB1 (IntAct) [PMID 26752685]; OTULINL (BioGRID) [PMID 31056421]; P4HA1 (BioGRID) [PMID 31536960]; P4HB (BioGRID) [PMID 34079125]; PAM16 (BioGRID) [PMID 31536960]; PANX1 (BioGRID) [PMID 34079125]; PATJ (IntAct) [PMID 28514442]; PBX4 (IntAct/BioGRID) [PMID 30021884].
BCAP31 interacts with PBXIP1 (BioGRID) [PMID 34079125]; PDE3B (BioGRID) [PMID 34079125]; PDIA3 (BioGRID) [PMID 34079125]; PDIA4 (BioGRID) [PMID 34079125]; PDZD8 (BioGRID) [PMID 34079125]; PGRMC1 (BioGRID) [PMID 21081644, 34079125, 35271311]; PGRMC2 (BioGRID) [PMID 34079125, 35271311]; PHB1 (BioGRID) [PMID 26344197, 31536960]; PHB2 (BioGRID) [PMID 31536960]; PIGU (BioGRID) [PMID 34079125]; PINK1 (BioGRID) [PMID 31300519]; PKD2 (IntAct) [PMID 19153608]; PKMYT1 (BioGRID) [PMID 34079125]; PLD3 (BioGRID) [PMID 34079125, 35007762]; PLP2 (HPRD) [PMID 12529377]; PMAIP1 (BioGRID) [PMID 32913203]; POLR1B (IntAct/BioGRID) [PMID 30021884]; POR (BioGRID) [PMID 34079125, 35271311]; PPP6C (BioGRID) [PMID 27684187]; PRAF2 (BioGRID) [PMID 34079125]; PREB (BioGRID) [PMID 34079125]; PRKCSH (BioGRID) [PMID 34079125]; PROM1 (IntAct) [PMID 23084749]; PSEN1 (IntAct/BioGRID) [PMID 25959826]; PSMD1 (BioGRID) [PMID 34079125].
BCAP31 interacts with PSMD4 (BioGRID) [PMID 34079125]; PTPN1 (BioGRID) [PMID 32877691, 34079125]; PTPN2 (BioGRID) [PMID 34079125]; PXMP2 (BioGRID) [PMID 34079125]; RAB11A (BioGRID) [PMID 31588230, 34079125]; RAB11B (BioGRID) [PMID 34079125]; RAB14 (BioGRID) [PMID 31588230]; RAB1A (BioGRID) [PMID 26344197]; RAB2A (BioGRID) [PMID 26344197]; RAB35 (BioGRID) [PMID 34079125]; RAB3B (BioGRID) [PMID 34079125]; RAB3GAP1 (BioGRID) [PMID 34079125]; RAB4A (BioGRID) [PMID 34079125]; RAB5A (BioGRID) [PMID 34079125]; RAB5C (BioGRID) [PMID 31588230]; RAB6A (BioGRID) [PMID 31588230]; RAB6B (BioGRID) [PMID 31588230]; RAB7A (BioGRID) [PMID 31588230, 34079125, 34432599]; RAB9A (BioGRID) [PMID 34079125]; RABL3 (BioGRID) [PMID 34079125]; RAC2 (BioGRID) [PMID 31871319]; RBBP7 (BioGRID) [PMID 35831314]; RBM8A (IntAct/BioGRID) [PMID 26496610]; RDX (BioGRID) [PMID 26344197]; REEP5 (BioGRID) [PMID 34079125].
BCAP31 interacts with RER1 (BioGRID) [PMID 26344197]; RETREG1 (BioGRID) [PMID 34079125]; RHBDD1 (BioGRID) [PMID 31177093]; RHBDD2 (BioGRID) [PMID 34079125]; RHBDF2 (BioGRID) [PMID 31177093]; RHOA (BioGRID) [PMID 31871319]; RHOC (BioGRID) [PMID 31871319]; RHOD (BioGRID) [PMID 31871319]; RHOG (BioGRID) [PMID 31871319]; RIGI (BioGRID) [PMID 32513696]; RIN3 (IntAct/BioGRID) [PMID 32552912]; RINT1 (BioGRID) [PMID 34079125]; RMDN3 (BioGRID) [PMID 32877691]; RND2 (BioGRID) [PMID 31871319]; RNF185 (BioGRID) [PMID 17558393]; RNF4 (BioGRID) [PMID 29180619]; RNF5 (IntAct/BioGRID) [PMID 18555783, 34272738]; ROS1 (IntAct/BioGRID) [PMID 35384245]; RPA1 (BioGRID) [PMID 24332808]; RPA2 (BioGRID) [PMID 24332808]; RPA3 (BioGRID) [PMID 24332808]; RPN1 (BioGRID) [PMID 34079125]; RPN2 (BioGRID) [PMID 34079125]; RPS10 (IntAct/BioGRID) [PMID 30021884]; RPS6KA5 (IntAct/BioGRID) [PMID 32707033].
BCAP31 interacts with RRBP1 (BioGRID) [PMID 34079125]; RTN1 (BioGRID) [PMID 34079125]; RTN3 (BioGRID) [PMID 34079125]; RTN4 (BioGRID) [PMID 34079125, 35271311, 35831314]; RTRAF (IntAct) [PMID 24608264]; RUVBL2 (BioGRID) [PMID 35831314]; SAAL1 (BioGRID) [PMID 33961781]; SACM1L (BioGRID) [PMID 35271311]; SAR1A (BioGRID) [PMID 35844135]; SCAMP2 (BioGRID) [PMID 26344197]; SCAMP3 (BioGRID) [PMID 26344197]; SCD (BioGRID) [PMID 35271311]; SCD5 (BioGRID) [PMID 34079125]; SCN3B (IntAct/BioGRID) [PMID 28514442, 33961781]; SEC16A (BioGRID) [PMID 34079125]; SEC22B (BioGRID) [PMID 34079125]; SEC61A1 (BioGRID) [PMID 18555783]; SEC61B (IntAct/BioGRID) [PMID 18555783, 32788342, 34079125]; SEC62 (BioGRID) [PMID 34079125]; SEC63 (BioGRID) [PMID 33957083, 34079125]; SENP2 (BioGRID) [PMID 34079125]; SERPINA5 (IntAct/BioGRID) [PMID 30021884]; SERPINF2 (IntAct/BioGRID) [PMID 21988832]; SERTAD4 (IntAct/BioGRID) [PMID 30021884]; SETD7 (BioGRID) [PMID 35831314].
BCAP31 interacts with SF3B6 (IntAct/BioGRID) [PMID 30021884]; SH3GL3 (IntAct/BioGRID) [PMID 31980649]; SHMT2 (BioGRID) [PMID 31536960]; SLC12A2 (BioGRID) [PMID 34079125]; SLC25A24 (BioGRID) [PMID 31536960]; SLC25A46 (BioGRID) [PMID 32877691]; SLC30A9 (BioGRID) [PMID 34079125]; SLC33A1 (BioGRID) [PMID 34079125]; SLC39A14 (BioGRID) [PMID 34079125]; SLC39A7 (BioGRID) [PMID 34079125]; SLC4A2 (BioGRID) [PMID 34079125]; SLC6A15 (BioGRID) [PMID 34079125]; SLC6A8 (BioGRID) [PMID 34079125]; SLC7A1 (BioGRID) [PMID 34079125]; SLC9A1 (BioGRID) [PMID 34079125]; SLMAP (BioGRID) [PMID 34079125]; SMCR8 (BioGRID) [PMID 34079125]; SMIM12 (BioGRID) [PMID 34079125]; SMPD4 (BioGRID) [PMID 34079125]; SNAP47 (BioGRID) [PMID 34079125]; SND1 (BioGRID) [PMID 31536960]; SNX1 (BioGRID) [PMID 31588230]; SNX19 (BioGRID) [PMID 34079125]; SOAT1 (BioGRID) [PMID 34079125]; SPCS2 (BioGRID) [PMID 34079125].
BCAP31 interacts with SPR (IntAct/BioGRID) [PMID 30021884]; SRPRA (BioGRID) [PMID 34079125]; SSR1 (BioGRID) [PMID 34079125, 35271311]; SSR4 (BioGRID) [PMID 35271311]; ST7 (BioGRID) [PMID 29395067]; STBD1 (BioGRID) [PMID 34079125]; STIM1 (BioGRID) [PMID 34079125]; STIM2 (BioGRID) [PMID 34079125]; STIP1 (BioGRID) [PMID 33239621]; STOM (BioGRID) [PMID 31536960]; STT3B (BioGRID) [PMID 34079125]; STX17 (BioGRID) [PMID 31671609]; STX18 (BioGRID) [PMID 34079125]; STX4 (BioGRID) [PMID 34079125]; STX5 (BioGRID) [PMID 34079125]; STX6 (BioGRID) [PMID 34079125]; STX7 (BioGRID) [PMID 34079125]; SUCO (BioGRID) [PMID 34079125]; SUN1 (BioGRID) [PMID 34079125]; SYAP1 (BioGRID) [PMID 34079125]; SYNE1 (BioGRID) [PMID 33961781, 34079125]; SYNE2 (BioGRID) [PMID 33961781, 34079125]; SYNE3 (BioGRID) [PMID 34079125]; SYT6 (BioGRID) [PMID 33961781]; SYVN1 (BioGRID) [PMID 31056421].
BCAP31 interacts with TACC1 (BioGRID) [PMID 34079125]; TCOF1 (BioGRID) [PMID 35831314]; TCTN1 (IntAct/BioGRID) [PMID 26638075]; TCTN2 (IntAct/BioGRID) [PMID 26638075]; TCTN3 (IntAct/BioGRID) [PMID 26638075]; TERF1 (IntAct) [PMID 21044950]; TEX2 (BioGRID) [PMID 34079125]; TEX264 (BioGRID) [PMID 34079125]; TGOLN2 (BioGRID) [PMID 35696571]; TIMMDC1 (IntAct/BioGRID) [PMID 32296183]; TLK2 (BioGRID) [PMID 33961781]; TMCO1 (BioGRID) [PMID 34079125]; TMEM109 (BioGRID) [PMID 34079125]; TMEM131L (BioGRID) [PMID 34079125]; TMEM17 (IntAct/BioGRID) [PMID 26638075]; TMEM199 (BioGRID) [PMID 34079125]; TMEM209 (BioGRID) [PMID 34079125]; TMEM214 (BioGRID) [PMID 34079125]; TMEM216 (IntAct/BioGRID) [PMID 26638075]; TMEM230 (BioGRID) [PMID 34079125]; TMEM237 (IntAct/BioGRID) [PMID 26638075]; TMEM31 (BioGRID) [PMID 32296183]; TMEM38B (BioGRID) [PMID 34079125]; TMEM67 (IntAct/BioGRID) [PMID 26638075]; TMEM9 (BioGRID) [PMID 34079125].
BCAP31 interacts with TMPO (BioGRID) [PMID 34079125]; TMPRSS11B (BioGRID) [PMID 34709727]; TMPRSS2 (BioGRID) [PMID 34709727]; TMPRSS4 (BioGRID) [PMID 34709727]; TMT1A (BioGRID) [PMID 34079125]; TMX1 (BioGRID) [PMID 34079125]; TMX3 (BioGRID) [PMID 34079125, 35271311]; TMX4 (BioGRID) [PMID 34079125]; TNIK (IntAct) [PMID 17353931]; TOMM40 (BioGRID) [PMID 31206022]; TOR1AIP1 (BioGRID) [PMID 34079125]; TOR1AIP2 (BioGRID) [PMID 34079125]; TP53 (BioGRID) [PMID 32807901]; TP53I11 (BioGRID) [PMID 34079125]; TPM2 (BioGRID) [PMID 26344197]; TRAM1 (IntAct/BioGRID) [PMID 18555783]; TRIM13 (BioGRID) [PMID 34079125]; TRIM37 (BioGRID) [PMID 33194618]; TRIM67 (BioGRID) [PMID 36215168]; TRIM7 (BioGRID) [PMID 33961781]; TRPM7 (BioGRID) [PMID 34079125]; TXNL1 (BioGRID) [PMID 34079125]; TYW1 (BioGRID) [PMID 34079125]; UBAC1 (IntAct/BioGRID) [PMID 28514442, 33961781]; UBB (BioGRID) [PMID 34079125].
BCAP31 interacts with UBE2J1 (BioGRID) [PMID 34079125]; UBIAD1 (BioGRID) [PMID 34079125]; UBL4A (BioGRID) [PMID 23246001, 34079125]; UBXN4 (BioGRID) [PMID 34079125]; UBXN8 (BioGRID) [PMID 34079125]; UFL1 (BioGRID) [PMID 34079125]; UGT2B7 (IntAct) [PMID 24366439]; UGT8 (BioGRID) [PMID 34079125]; USE1 (BioGRID) [PMID 34079125]; USP33 (BioGRID) [PMID 34079125]; VAMP1 (HPRD) [PMID 9396746]; VAMP2 (BioGRID) [PMID 9396746]; VAMP3 (BioGRID/HPRD) [PMID 9396746]; VANGL1 (BioGRID) [PMID 34079125]; VAPA (BioGRID) [PMID 31588230, 34079125, 35271311]; VAPB (BioGRID) [PMID 34079125, 35271311]; VCP (BioGRID) [PMID 34079125, 35562734]; VDAC1 (BioGRID) [PMID 26344197, 31206022]; VDAC2 (BioGRID) [PMID 26344197, 31536960]; VDAC3 (BioGRID) [PMID 26344197]; VEZT (BioGRID) [PMID 34079125]; VIM (BioGRID) [PMID 31588230]; VKORC1 (BioGRID) [PMID 21103663]; VKORC1L1 (BioGRID) [PMID 34079125]; VMP1 (BioGRID) [PMID 34079125].
BCAP31 interacts with VPS29 (BioGRID) [PMID 31588230]; VRK2 (BioGRID) [PMID 34079125]; WASHC4 (BioGRID) [PMID 31588230]; WDR41 (BioGRID) [PMID 34079125]; WWOX (BioGRID) [PMID 34079125]; YIPF5 (BioGRID) [PMID 35271311]; YKT6 (BioGRID) [PMID 34079125]; YWHAQ (BioGRID) [PMID 15161933]; YWHAZ (IntAct) [PMID 15161933]; ZMPSTE24 (BioGRID) [PMID 34079125]; ZNF598 (BioGRID) [PMID 28685749]; ZRANB1 (BioGRID) [PMID 35944360].